Phenotype: decreased chromatin binding at replication origin
Species: Schizosaccharomyces pombe
Database: PomBase single-locus phenotype annotations
Description: A molecular function phenotype in which occurrence of chromatin binding by a gene product (usually a protein) at an origin of replication is decreased.
Identifier: FYPO:0003801
Synonyms: decreased chromatin binding at origin of replication; reduced chromatin binding at replication origin
Parent terms: is a decreased chromatin binding

Genes whose perturbation gives this phenotype (1):
- mcm5 (MCM DNA helicase complex subunit Mcm5): nda4-108 (amino_acid_mutation, Not assayed or wild type, Chromatin immunoprecipitation experiment) PMID:15194812
